Organism: Homo sapiens
Source: Enrichr library Rummagene kinases
Set type: gene sets mined from supplementary tables of open-access papers
Resource: https://rummagene.com/

Genes (144):
- ADAMTS1 (ADAM metallopeptidase with thrombospondin type 1 motif 1)
- ADPRM (ADP-ribose/CDP-alcohol diphosphatase, manganese dependent)
- AKR1B1 (aldo-keto reductase family 1 member B)
- ALDH2 (aldehyde dehydrogenase 2 family member)
- ALDH7A1 (aldehyde dehydrogenase 7 family member A1)
- ARFGAP3 (ARF GTPase activating protein 3)
- ASB1 (ankyrin repeat and SOCS box containing 1)
- ATF3 (activating transcription factor 3)
- ATP6V1F (ATPase H+ transporting V1 subunit F)
- BCL6 (BCL6 transcription repressor)
- BCLAF1 (BCL2 associated transcription factor 1)
- BLVRB (biliverdin reductase B)
- BRK1 (BRICK1 subunit of SCAR/WAVE actin nucleating complex)
- C1S (complement C1s)
- C3 (complement C3)
- CCN1 (cellular communication network factor 1)
- CCN2 (cellular communication network factor 2)
- CCNB1IP1 (cyclin B1 interacting protein 1)
- CCNG2 (cyclin G2)
- CD274 (CD274 molecule)
- CFB (complement factor B)
- CLK4 (CDC like kinase 4)
- COG5 (component of oligomeric golgi complex 5)
- CSF3 (colony stimulating factor 3)
- CSRNP1 (cysteine and serine rich nuclear protein 1)
- CSRP1 (cysteine and glycine rich protein 1)
- CTSH (cathepsin H)
- CXCL1 (C-X-C motif chemokine ligand 1)
- CXCL2 (C-X-C motif chemokine ligand 2)
- CXCL3 (C-X-C motif chemokine ligand 3)
- CYSTM1 (cysteine rich transmembrane module containing 1)
- DDIT3 (DNA damage inducible transcript 3)
- DDIT4 (DNA damage inducible transcript 4)
- DGKD (diacylglycerol kinase delta)
- DPYD (dihydropyrimidine dehydrogenase)
- DXO (decapping exoribonuclease)
- EAF1 (ELL associated factor 1)
- ECSCR (endothelial cell surface expressed chemotaxis and apoptosis regulator)
- EIF4A2 (eukaryotic translation initiation factor 4A2)
- ELP2 (elongator acetyltransferase complex subunit 2)
- EPGN (epithelial mitogen)
- EPHA2 (EPH receptor A2)
- ERN1 (endoplasmic reticulum to nucleus signaling 1)
- FGD6 (FYVE, RhoGEF and PH domain containing 6)
- FKBP14 (FKBP prolyl isomerase 14)
- FOS (Fos proto-oncogene, AP-1 transcription factor subunit)
- FOSB (FosB proto-oncogene, AP-1 transcription factor subunit)
- GABARAPL1 (GABA type A receptor associated protein like 1)
- GABARAPL3 (GABA type A receptor associated protein like 3 (pseudogene))
- GALC (galactosylceramidase)
- GPX4 (glutathione peroxidase 4)
- HEATR6 (HEAT repeat containing 6)
- HES7 (hes family bHLH transcription factor 7)
- HK1 (hexokinase 1)
- HSD17B7 (hydroxysteroid 17-beta dehydrogenase 7)
- ICAM1 (intercellular adhesion molecule 1)
- IDH2 (isocitrate dehydrogenase (NADP(+)) 2)
- IER5 (immediate early response 5)
- IL1B (interleukin 1 beta)
- IL1RAP (interleukin 1 receptor accessory protein)
- IL6 (interleukin 6)
- ITPRIP (inositol 1,4,5-trisphosphate receptor interacting protein)
- JMY (junction mediating and regulatory protein, p53 cofactor)
- JUNB (JunB proto-oncogene, AP-1 transcription factor subunit)
- LATS2 (large tumor suppressor kinase 2)
- LCP1 (lymphocyte cytosolic protein 1)
- LIF (LIF interleukin 6 family cytokine)
- LIPH (lipase H)
- LMBR1L (limb development membrane protein 1 like)
- MAFF (MAF bZIP transcription factor F)
- MAN2B1 (mannosidase alpha class 2B member 1)
- MAP3K7CL (MAP3K7 C-terminal like)
- MAP9 (microtubule associated protein 9)
- MAPRE3 (microtubule associated protein RP/EB family member 3)
- METRNL (meteorin like, glial cell differentiation regulator)
- MFGE8 (milk fat globule EGF and factor V/VIII domain containing)
- MTMR3 (myotubularin related protein 3)
- MYADM (myeloid associated differentiation marker)
- MYCBPAP (MYCBP associated protein)
- MZT2A (mitotic spindle organizing protein 2A)
- MZT2B (mitotic spindle organizing protein 2B)
- NAMPT (nicotinamide phosphoribosyltransferase)
- NBR1 (NBR1 autophagy cargo receptor)
- NFKBIA (NFKB inhibitor alpha)
- NFKBIZ (NFKB inhibitor zeta)
- NOCT (nocturnin)
- NR1D2 (nuclear receptor subfamily 1 group D member 2)
- NR4A2 (nuclear receptor subfamily 4 group A member 2)
- OSER1 (oxidative stress responsive serine rich 1)
- PELI1 (pellino E3 ubiquitin protein ligase 1)
- PELI2 (pellino E3 ubiquitin protein ligase family member 2)
- PER1 (period circadian regulator 1)
- PFDN5 (prefoldin subunit 5)
- PHLDA1 (pleckstrin homology like domain family A member 1)
- PIM1 (Pim-1 proto-oncogene, serine/threonine kinase)
- PLAUR (plasminogen activator, urokinase receptor)
- PLEKHA2 (pleckstrin homology domain containing A2)
- PLK2 (polo like kinase 2)
- PMAIP1 (phorbol-12-myristate-13-acetate-induced protein 1)
- POLR1D (RNA polymerase I and III subunit D)
- PPDPF (pancreatic progenitor cell differentiation and proliferation factor)
- PPM1B (protein phosphatase, Mg2+/Mn2+ dependent 1B)
- PRKAB2 (protein kinase AMP-activated non-catalytic subunit beta 2)
- PROCR (protein C receptor)
- PTH1R (parathyroid hormone 1 receptor)
- PTX3 (pentraxin 3)
- PVR (PVR cell adhesion molecule)
- RGS2 (regulator of G protein signaling 2)
- RGS3 (regulator of G protein signaling 3)
- RNF19A (ring finger protein 19A, RBR E3 ubiquitin protein ligase)
- RRAS (RAS related)
- RUSC2 (RUN and SH3 domain containing 2)
- SAA1 (serum amyloid A1)
- SAA2 (serum amyloid A2)
- SAT2 (spermidine/spermine N1-acetyltransferase family member 2)
- SDC4 (syndecan 4)
- SERPINA1 (serpin family A member 1)
- SIAE (sialic acid acetylesterase)
- SLC25A37 (solute carrier family 25 member 37)
- SNAI1 (snail family transcriptional repressor 1)
- SOD2 (superoxide dismutase 2)
- SRGN (serglycin)
- ST3GAL1 (ST3 beta-galactoside alpha-2,3-sialyltransferase 1)
- STK17B (serine/threonine kinase 17b)
- STK4 (serine/threonine kinase 4)
- TBC1D15 (TBC1 domain family member 15)
- TJAP1 (tight junction associated protein 1)
- TM4SF1 (transmembrane 4 L six family member 1)
- TNFRSF10A (TNF receptor superfamily member 10a)
- TNFRSF10B (TNF receptor superfamily member 10b)
- TNFRSF10C (TNF receptor superfamily member 10c)
- TNFRSF10D (TNF receptor superfamily member 10d)
- TPM4 (tropomyosin 4)
- TSC22D3 (TSC22 domain family member 3)
- UBA6 (ubiquitin like modifier activating enzyme 6)
- UBALD2 (UBA like domain containing 2)
- UBE2H (ubiquitin conjugating enzyme E2 H)
- VGLL4 (vestigial like family member 4)
- WDFY2 (WD repeat and FYVE domain containing 2)
- WDR48 (WD repeat domain 48)
- YAP1 (Yes1 associated transcriptional regulator)
- YPEL2 (yippee like 2)
- ZC3H12A (zinc finger CCCH-type containing 12A)
- ZNF277 (zinc finger protein 277)

Gene list: PMC8933915-12935 2022 2542 MOESM7 ESM.xlsx-MET GS-SAM MET
Study: PMC8933915
